chondroitin sulfate biosynthetic pathway
Homo sapiens, Rat Genome Database Pathway Ontology annotations

Those metabolic reactions involved in the biosynthesis of chondroitin sulfate. Chondroitin is a mucopolysaccharide occurring in sulfated form in various animal tissues (such as cartilage).

Identifier: PW:0000195
Parent terms: is a glycosaminoglycan biosynthetic pathway; is a chondroitin sulfate metabolic pathway
Evidence codes: IEA electronic annotation

Genes annotated directly: IEA from KEGG (22):
B3GAT1 B3GALT6 CHST11 B3GAT2 CHPF CHSY3 CSGALNACT2 UST CHST14 XYLT1 CHST12 CHPF2 CHSY1 CHST13 XYLT2 CHST3 B4GALT7 CHST15 CSGALNACT1 DSE B3GAT3 CHST7
